Gene list: intermediate stratum of r2BI
Species: Mus musculus
Database: Enrichr library Allen Brain Atlas
Set type: genes expressed above or below the brain average in a brain structure
Resource: http://www.brain-map.org/

Up-regulated or higher (301):
Tff3, Dguok, Nyx, Itgb5, Copg2, Gpr37, Asb14, Hpf1, Maob, Plcxd3, Lsm5, Csgalnact2, Retsat, Batf, Yars1, Paqr5, Kdm5d, Sv2c, Vegfd, Akap8, Zcchc17, Mrap2, Bbs4, Slc40a1, Pam16,
Ufc1, Rida, Dnaaf10, Msto1, Plod2, Fam78b, Klf1, Tmem192, Ift122, Pex14, Coq7, Nme5, Cstb, Snrnp48, Rpgrip1l, Ube2v2, Gmps, Dennd2c, Slc38a4, Brca2, Anln, Nsmaf, Bap1, Fcf1, Nr1h4,
Rnf222, Rab30, Rln3, Fgd5, Spp1, Kctd9, Tmem207, Rnd2, Slc39a13, Ddt, Washc3, Fam163a, Exosc4, Rpusd4, Slc45a3, Slc17a8, Otp, Slc36a4, Or56a3, Tmem165, Tbc1d8b, Lrrc27, Gjb1, Asb1, Kifc3,
Trim7, Slc18a2, Rhov, Pld1, Cish, Nol7, NAT6, Ggct, Mrpl35, Hmga1, Slc5a1, Rnf111, Lrrc69, C4ORF19, Nudt21, Pepd, Ermp1, Pdcd2, Prodh2, Kcna3, Cldn22, C12ORF65, Snrpd2, Mitd1, Ntrk1,
Tmprss12, Ppcs, Fbxo33, Pde6b, Cct8, Ypel5, Gphn, Bpifb1, Dtd1, Ampd2, TAS2R60, Abra, Blmh, Ttf2, Prss42, Crisp1, Clcn5, Crebl2, Higd1c, Fgfr4, Gjb3, Acrbp, Pcdhb16, Ddx3x, C2ORF72,
Zscan30, Dnajc1, Nol9, Plekhf2, Ap3s2, Fam8a1, Usp39, Agrn, Ptger2, Il22ra1, Ambn, Esyt1, Pfkfb2, Tbxas1, Vsnl1, Abraxas2, Tph2, Slc9d1, Slc27a3, Ripk1, Vsx2, Mto1, Slc7a13, Ttc23l, Trim36,
Tgif1, Fan1, Bcas3, Upf2, Dbx1, Glra4, Rtn2, Mrpl18, Glrb, Psmd5, Agpat3, Sc5d, Clrn3, Sgo1, Mkrn3, Rnf152, Sptlc3, Armcx6, Gls, Nsrp1, ZNF454, Fanca, Pdgfrl, Tonsl, Atp8b1,
Tssk4, Odf4, Eya3, Sun3, Hectd3, Myom3, OR2T8, Rbpj, Fndc8, Tent5d, Insl6, Kif26a, Corin, Pgghg, Steap2, Dip2c, Nap1l4, Chaf1a, Slc16a12, Slbp, Recql5, ZNF384, Oasl2, Krt16, Nkrf,
Mkrn2, Pars2, Slc23a3, Prss56, Chrac1, Fnta, M6pr, Cnst, P2rx5, Napsa, Carmil2, Clgn, Dnpep, Lrrc49, Ociad1, Rassf4, Mmp12, Tshr, Cd83, Npas1, Impg1, Nsun4, S100b, Parva, C14ORF119,
Sec24a, Slc22a3, Hapln2, Pgm3, Nbeal2, Glrx5, ZNF275, Tmigd1, Gtf2a1l, Ttc9c, Bbs5, C1qb, Nacc2, Cdr2l, Nckipsd, Pptc7, Stx17, Gstm1, Fyttd1, Prmt3, Sycp3, Wwp2, Orai1, Kif5b, Syt9,
Ca13, Itpkc, Slc39a14, Optn, Amtn, Pik3r4, Them4, Ndufb5, Bckdhb, Slc6a4, Rassf1, Nox3, Bcl2l13, Ddx59, Spsb2, Esrrb, Tbx15, Eral1, Ccdc51, Gadd45gip1, Plekhg3, Ppm1a, Traf7, Ptpn7, Dcp1b,
Ppil3, Msgn1, Nbas, Kdm2b, B3gat3, Crip3, Jak2, Osgin2, Pafah1b3, Taf5, Fam124b, Rnf128, Tubgcp3, Ddx47, Lypd6b, Mthfsd, Fancm, Fkbp11, Casp9, Mnx1, Phospho2, S100a9, Spsb1, Slc16a9, Snrpd3,
Etv3

Down-regulated or lower (300):
Abca9, Acap3, Adam11, Adam12, Adam20, Aif1, Alas2, Amhr2, Amotl2, Ang, Ano7, Ap1s3, Apbb1ip, Aqp2, Arhgap1, Arhgap45, Arhgef19, Arhgef26, Arl13a, Atp6v0d2, Atp7a, Axin2, B4galt4, Bag4, Bcar3,
Bik, Bsnd, Bsx, C11ORF65, C19ORF67, C2ORF50, C3ar1, C4ORF47, C8ORF76, Cabp5, Cacna1s, Calb1, CALML5, Cav3, Ccdc122, Ccdc154, Ccdc57, Ccdc73, Ccr8, Cd177, Cd300c, Cd84, Cdc14a, Cdh16, Cdh3,
Cel, Cenpe, Cenpk, Cep57, Chdh, Chrng, Cimap1c, Ckmt2, Cldn6, Cldnd2, Clec4a2, Cnksr1, Cnot8, Col4a3, Commd1, Cox7a1, Cyb5d2, Cyp17a1, CYP3A7, Dbf4, Dbx2, Ddo, Derl2, Dnaaf19, Dnmt3l,
Dpep1, Dpyd, Dytn, E2f5, Eef2kmt, Hlf, Ephx3, Epsti1, Errfi1, Ets2, Exoc3l2, Extl3, Eya1, Faim, Fbxo6, Fcgbp, Fcgr2b, Ffar2, Figla, Foxl1, Foxo1, Frmd6, Fstl4, Fxyd5, Fyco1,
Fzd3, Gabra4, Gal3st2, Gdf2, Glmn, Gmeb2, Gng10, Gnrh1, Gpbp1, Gpr15, Gpr33, Gpx6, Grpr, Hand1, Hbegf, Hes5, Hk2, Hoxa3, Hoxd3, Hsd11b2, Htr5a, Icam5, Il18r1, Il21r, Il23a,
Il5, Il7, Irf1, Islr2, Itgal, Itgb3bp, Kcnip2, Kcnk18, Kcnk5, Kctd13, Kirrel3, Kiss1, Klf15, Klhl10, Klk12, Kmo, Krt79, Krtcap3, Lamc2, Lca5l, Lcp2, Lgals3, Lhx2, Loxl4, Lrp5,
Lrrc42, Lrrk2, Lum, Lyl1, Mapk4, Mcoln2, Med25, Mef2c, Mei4, Mertk, Mis18bp1, Mmd, Mov10, Mpzl3, Mrc2, Mro, Mstn, Mtbp, Mthfs, Mtnr1b, Mtx1, Mybpc1, Mylip, Nalcn, Ncf2,
Nckap1l, Ndufb11, Nedd4l, Nek11, Nhlrc3, Nkd1, Nr4a3, Nrap, Nrtn, Or10p1, OR1I1, Ovca2, P2ry12, Pard6g, Pcdh8, Pcdhga4, Pcdhga7, Pcdhgb2, Pcdhgb5, Pde11a, Pde6a, Pgk2, Pheta2, Pik3r6, Pla2g3,
Pla2r1, Plekha4, Plxnc1, Pnp, Pou4f2, Prdx6, Prelid2, Prex2, Prkd2, Prr15l, Psmd8, Tep1, Ptprt, Rab5c, Ramp1, Ramp3, Rangrf, Rasal3, Rbm44, Rccd1, Rdh5, Rp1l1, Rpl27, Rrm2, Rtn4rl1,
Rtp2, Satl1, Saxo2, Scgb1a1, Scube2, Septin12, Serinc4, Serpina10, Serpina7, Serpinb9, Slamf9, Slc16a11, Slc16a7, Slc16a8, Slc17a4, Slc22a16, Slc28a1, Slc37a1, Slc39a8, Slc44a4, Slc66a1, Slc6a18, Spag8, Spata25, Spata2l,
Spin4, Sprn, Sra1, Srpk3, Sult1b1, Syt10, Taf12, Tagln2, Tcp11l2, Tdrd6, Thbs2, Ticam1, Tinagl1, Tm9sf1, Tmem121b, Tmem167, Tmem196, Tmem202, Tmem221, Tmem42, Tnfaip8, Tnfrsf13c, Tnik, Tns3, Tom1l1,
Tram1, Trarg1, Trim45, Ttc29, Ugt2a3, Unc5c, Unk, Vax1, Vsig4, Vwa3b, Wfdc9, Xrcc4, Ypel1, Zbtb22, Zbtb33, Zbtb37, Zc3h3, Zcchc24, Zdhhc6, ZNF14, ZNF613, ZNF616, ZNF7, ZNF705A, Zp2
